Organism: Mus musculus
Source: Enrichr library Allen Brain Atlas
Set type: genes expressed above or below the brain average in a brain structure
Resource: http://www.brain-map.org/

Up-regulated or higher (301):
A3galt2, Abcb11, Abcc9, Acadm, Ccr9, Acvr2b, Adamts9, Adgrl2, Adora2b, Aga, Agbl3, Aipl1, Aknad1, Alas2, Ambp, Angptl4, Apom, Arhgap19, Arhgap45, Arhgef16, Arl5c, Asb7, Asxl3, Aurkc, Bmp1,
Bmp4, Bpi, C19ORF67, C1ORF185, C2ORF73, C4ORF26, C9ORF40, Cpb2, Casc3, Catsperb, Ccdc116, Ccin, Ccl5, Ccna1, Cd300lf, Cd302, Cdyl2, Ces5a, Chic2, Chst9, Ciao2a, Cib1, Cidea, Cldn9, Clps,
Cngb3, Cntln, Cpa5, Crls1, Ctdp1, Ctnnd2, CXORF56, Ahrr, Cyp24a1, CYP2C9, Cytip, Cyth4, Dact2, Dbx2, Dedd, Dgke, Dhrs3, Dio2, Disc1, Dkk1, Dkk2, Dlgap3, Dnajb8, Dolpp1, Dpep2,
Dpp4, Dpy19l1, Drd3, Dtymk, Dusp23, Dynlt4, Dyrk1a, E4f1, Echdc2, Efcab6, Efhd2, Efl1, Efna4, Efnb1, Ehf, Ensa, Ep300, Eras, Extl1, Extl3, Fam171a2, Fancg, Fbf1, Fcer2a, Fgl1,
Figla, Fuca2, Fzd10, G2e3, Gadl1, Gask1a, Gipc1, Glis1, Glod5, Gna14, Gngt1, Gnrh1, Golga4, Gprc5a, Grpr, Gsdma, Gtf2h4, H13, Hexd, Hilpda, Hmbs, Hnf1a, Hnrnpr, Hoxa3, Hoxb2,
Hoxc12, Hspa1l, Igf1, Igsf1, Il18bp, INS, Ints7, Ipo13, Irgc, Itga2b, Kel, Kiss1, Klhl31, Klk5, Klk9, Krt20, Laptm5, Lins1, Lipt1, Lmln, LOC102723545, Lrfn3, Lrit2, Lrrc41, Lrwd1,
Lyg2, Lyzl1, Map3k10, Mctp1, Mep1a, Mgat2, MORC2, Mrm3, Mrpl27, Ms4a13, Msh4, Msln, Mst1, Mtx2, Myo1g, Naa16, Ndst2, Nectin3, Nfyb, Nlrp9b, Nnmt, Nr5a1, Or10s1, OR1L6, OR2T8,
OR7C1, Or8d4, Otud6a, Otx1, Oxsm, P2rx1, Padi4, Pak5, Pakap, Paox, Pag1, Pcdhb14, Pcdhb4, Pcdhb5, Pcif1, Pcsk9, Pdgfd, Pdia2, Pex5, Pfkl, Pkdrej, Plaat5, Plaur, Plbd1, Pld4,
Plin1, Pnlip, Pnmt, Pnrc2, Poc1a, Polr2c, Polr2k, Ppm1g, Ppm1k, Ppp1r3c, Ppp1r3f, Prim1, Prkcsh, Prr15l, Prss16, Psma8, Ptbp1, Ptger2, Ptpn1, Ptprh, Rab1a, Rab9, Rad51c, Rag1, Rapgef6,
Rapsn, Rassf7, Rbm11, Rdh12, Rhag, Ribc2, Rnf146, Rsph4a, Rufy4, S100g, Samd4b, Sart1, Sbno1, Sec16a, Sgsm3, Sh3gl3, Siglec1, Slc16a5, Slc16a8, Slc22a14, SLC22A24, Slc30a4, Slc35f2, Slc6a19, Slc6a6,
Slc9a9, Smndc1, Smyd1, Snrnp35, Snx18, Sox18, Sox9, Spaca1, Spaca3, Spag11b, Spink1, Synpo2l, Tcea3, Tcof1, Tctn2, Tfpi2, Tgm6, Tlr2, Tlx2, Tmem120b, Tmem175, Tmem179b, Tmem52, Tmod4, Tmprss15,
Tnf, Tpp2, Traf4, Trem2, Tshb, Ttll1, Txndc2, Usp16, Uxt, Vkorc1l1, Blm, Vwa2, Wdr33, Wwc1, Xrcc3, Zbtb2, Zbtb34, Zfp507, Zfp697, Zfp830, Zmynd15, ZNF286A, ZNF595, ZNF623, ZNF778,
Zscan12

Down-regulated or lower (300):
Aatk, Abat, Abca2, Ache, Adam11, Adcyap1r1, Agtr2, Akap12, Ankrd55, Apbb1, Apeh, Arhgap12, Arhgef10, Arpc2, Aspa, Atad5, Atp13a4, Atp13a5, Atp1b3, Atp5mc3, Auh, B3galt5, Bcan, Bcap31, Bcas1,
Bin1, Bsg, Btf3l4, C16ORF54, C18ORF8, C1ql2, C6ORF136, Ca2, Cacna2d2, Cat, Ccdc6, Cd81, Cd9, Cd99l2, Cdc37l1, Cept1, Chchd1, Chchd2, Ckb, Clasp1, Clcn7, Clic6, Clstn3, Cmtm5, Cpt1a,
Crebl2, Crtc3, Cryab, Cryba4, Csf1, Csrp1, Ctps1, Ctsd, Daam2, Dbndd2, Dcn, Degs1, Dennd5a, Dgkq, Dip2a, Dlec1, Dnajb7, Dnajc18, Dnajc6, Dnpep, Dock6, Dpysl3, Dpysl5, Dsg3, Dynlt3,
Ece2, Eef2, Eif1b, Eif3e, Elavl2, Elovl6, Eml2, Endod1, Ephb1, Etnk1, Fads6, Fasn, Fes, Fgf9, Fgfr1, Fgfr2, Fkbp4, Flna, Fnta, Foxl1, Frat1, Fzd6, G6pdx, Gab1, Gatm,
Ghr, Gjb6, Gjc3, Glp1r, Glra2, Gltp, Glul, Gnb3, Gramd2b, Grb10, Gria4, Gsn, Gstp1, Hcn2, Hdac11, Hdac8, Hes7, Hjurp, Hs6st2, Htt, Ik, Immp2l, Inpp5f, Insig1, Iqsec1,
Isca2, Isyna1, Itga2, Jam3, Jund, Kidins220, Klf2, Klf7, Klhdc10, Lingo4, Llgl1, Lrig1, Lrpprc, Ltbp3, Mad1l1, Magel2, Map2k6, Map4k2, Mast1, Mcam, Med18, Mex3c, Mobp, Mog, Mrps15,
Mag, Mtm1, Mtrr, Mtss2, Myh14, Myl6b, Nbas, Ndrg1, Ndrg2, Ndufa6, Ndufs8, Neu4, Nfe2l3, Nol7, Npr2, Nrbp1, Nrsn2, Nsmaf, Oaz1, Olig1, Opalin, Optn, Or4n5, Or6s1, Orc3,
Osbpl7, Osbpl9, P4hb, Pacs2, Paip2, Paqr8, Pard6g, Pcbp4, Pcyt2, Pde9a, Peg3, Phax, Phf20, Phldb1, Pik3c2b, Pkd2l1, Pld5, Plekhg3, Plekhh1, Plp1, Pnkd, Polr2m, Ppp6r3, Prdx1, Mbp,
Prkra, Prpf4, Prr18, Psmb7, Ptgds, Ptpn11, Qdpr, Qki, Rab20, Rab31, Rab9b, Ramp2, Rasgrp3, Rassf8, Rcan2, Rcan3, Rcn2, Rit2, Rnd2, Rnf112, Rnf13, Rnf14, Rpgr, Rpl14, Rpl19,
Rpl26, Rpl4, Rplp0, Rps11, Rps15a, Rps2, Rrp15, S100a16, Sacm1l, Scarb2, Scrib, Sdr39u1, Selenop, Sema4g, Sema5b, Sema6d, Septin4, SERPINB1, Sez6l2, Sh3bgrl2, Six3, Slc12a2, Slc15a4, Slc17a6, Slc25a17,
Slc25a39, Slc44a1, Slc4a9, Slc6a15, Slc7a5, Smarcd2, Smarcd3, Snapin, Snrpn, Sntb1, Sox10, St8sia4, Stard9, Steap2, Suclg1, TAS2R60, Tbc1d9b, Tbkbp1, Tinf2, Tmbim1, Tmem163, Tmem59, Tmod2, Tnks, Tpcn2,
Trim28, Tspan2, Tspan6, Tspoap1, TSSK1B, Ttyh2, Txnrd1, Tymp, Ube2j1, Ube3d, Uck1, Ugt8a, Unc5b, Upf1, Upk3b, Uqcrfs1, Urod, Usp40, UTP14C, Vwce, Wscd1, Zcchc12, Zfp423, Zfp689, ZNF726

Set: layer 1 of InsCx
